Disease: pulmonary edema
Species: Rattus norvegicus
Database: Alliance of Genome Resources disease annotations
Description: A respiratory failure that is characterized by the accumulation of fluid in the lung tissues causing disturbance of the gas exchange that may lead to respiratory failure.
Identifier: DOID:11396
Synonyms: Pulmonary Edemas; Wet Lung; Wet Lungs
Parent terms: is a respiratory failure
Evidence codes: IDA direct assay; IEA electronic annotation; IEP expression pattern; IMP mutant phenotype

Associated genes (14):
- Ada (adenosine deaminase): implicated, IMP PMID:20228181
- Adrb2 (adrenoceptor beta 2): implicated via orthology, IEA based on ADRB2 (Hsa) | implicated, IMP PMID:18987456
- Agt (angiotensinogen): implicated via orthology, IEA based on AGT (Hsa)
- Alox5 (arachidonate 5-lipoxygenase): implicated, IMP PMID:8111595
- Ccl2 (C-C motif chemokine ligand 2): marker, IEP PMID:18555988
- Il13 (interleukin 13): implicated via orthology, IEA based on IL13 (Hsa)
- Il33 (interleukin 33): marker via orthology, IEA based on IL33 (Hsa)
- Nos2 (nitric oxide synthase 2): marker, IEP PMID:16256382; IEP PMID:14767587
- Nos3 (nitric oxide synthase 3): marker, IEP PMID:14767587
- Sftpa1 (surfactant protein A1): implicated via orthology, IEA based on SFTPA1 (Hsa)
- Sgms1 (sphingomyelin synthase 1): implicated, IDA PMID:12353928; IMP PMID:12353928 | marker, IEP PMID:12353928
- Tgfb1 (transforming growth factor, beta 1): marker via orthology, IEA based on TGFB1 (Hsa)
- Tnf (tumor necrosis factor): marker via orthology, IEA based on TNF (Hsa)
- Vegfa (vascular endothelial growth factor A): implicated, IDA PMID:16793871
